POU5F1 16153702 CHIPCHIP HESC HUMAN
Homo sapiens, ChEA3, literature ChIP-seq library

Content: genes bound by the factor in one published ChIP-seq study

Putative targets (561):
HAND2, JUP, NOS1AP, DPYSL2, FGF1, PLAA, HOXC12, LHPP, EOMES, ONECUT2, KCNN3, PPP2R1B, CPS1, AUH, PRIMPOL, MYF5, SP8, ROR1, HOXB4, DTNA, BLCAP, ENPP2, EN2, SIM1, OLFM2,
CPT1A, VTI1A, STEAP2, GFRA1, MRPL13, COMMD7, NUCKS1, BMP7, LHX1, CSAD, H2BC10, NFE2L3, UBE2D3, PHGDH, UFM1, ZMPSTE24, TNRC6A, MAN2C1, NKX2-2, HAS2, NKX2-1, DLX1, REST, LRAT, RPL32,
RPS18, CLEC3A, H2BC21, NFIX, BRINP3, SGMS1, GTF3C4, KCNMB4, SFRP2, TJP3, H3C11, EPHA4, PBOV1, CDC50A, MMP2, MAGED2, ZNF569, GTPBP3, MTBP, ME3, HOXA13, GATA4, IFI16, NEUROG2, TBL1XR1,
LHX2, TFPT, CAVIN1, LHX5, JOSD1, H4C16, DLL1, PRPS1, TOP2A, SOX17, FOXJ1, GAD2, AASDH, JADE1, NR2F1, ONECUT1, SIX1, PLA2G4A, TNC, FGF3, GSC, ARSD, ATP6V1G1, HESX1, EWSAT1,
POU2F3, CYP26B1, IER5L, CRIPTO, SSTR1, MAB21L1, PDX1, HOPX, DBR1, ZFP36L1, CNTNAP3, H1-3, TBX20, HOXB5, PTPN2, EXOC3L2, PAG1, FZD10, AK9, ESX1, NKX2-5, HOXC4, SLC44A1, MKRN1, GOLGA6A,
DPH6, OLIG3, SET, SORBS1, NEFL, C1R, NAXD, ST8SIA4, LINC01101, NEFM, PEX13, GPC3, FGFR1, NPAS3, ID2, NR4A2, EPHA1, KLF5, ALOXE3, NT5E, GNG10, EFL1, H2BC7, ASCL2, LRATD2,
TXN2, OSR1, PAX6, PAX7, ITIH6, HSP90AA1, TCF3, RAD51C, SLC60A2, CCN2, HHEX, ZIC1, PHF8, LEF1, RHD, RGL1, TAF12, SKA2, TCF21, CCDC6, SPIC, MRPS16, ADAMTSL1, TIMM23, CDX2,
NCOA1, ST6GAL2, SFXN1, ORC1, YAF2, H4C13, POLR3G, LGALS13, SFRP1, ZIC2, H3C4, SNX5, RBM22, BMI1, UBR5, H4C14, POU3F2, INHA, TCF20, MYEF2, SALL1, DPPA4, ENTPD1, TAL1, ZNF79,
GRHL2, HAND1, TCF4, KITLG, SPAG6, CSRNP2, NUP155, NPSR1, MSC, ZNF582, CYYR1, EVX1, EXOSC9, CDYL, CCDC140, LRRC2, NRN1, WDFY3, H2AJ, H2BC15, OR52A5, TGIF2, HOXB-AS3, B3GALT4, USP7,
GNPTAB, PRPF38A, NR4A3, BDH1, WT1, GRID2, LBX1, PROX1, RIF1, H4C5, SNRPN, PHF21A, HOXB6, PSMA3, H2AC17, KRTAP3-1, ZNF394, HOXA9, LRRTM3, GLI3, KLHL4, SSBP2, PAX2, TSC22D1, FUS,
ZIC3, PRPF31, GADD45G, ZDHHC6, ISL1, NPLOC4, CDC7, PRR11, KDR, KIF15, ACD, GTPBP1, ZNF570, PTHLH, HOXA3, DUSP12, FICD, PTF1A, ZHX2, C1QA, MMP16, FOXD3, BUB1B, TLX1, NKX6-1,
H2AC20, SEM1, CUZD1, GATA6, GRAP2, WT1-AS, IQCN, SESN3, CHST5, SULT1C2, KIAA1143, CACNA1G, DACH1, GALNT8, ETV3, CAVIN3, BAMBI, ANKRD13C, FOXO1, TCF12, CERKL, RAD54B, GALNT3, SLC24A2, DNAJC9,
ANKRD13C-DT, TDRD5, GAS1, SIX6, SPMIP9, LINC03042, COMMD3, H2BC6, AMIGO2, CCL2, HOXA6, MRO, IL2RG, LAMA4, DKK1, TBC1D22B, CHRNA1, LRRN1, ZPBP2, GUCY2F, WDR49, INSM1, SYNPR, OTX1, RASGRF2,
WDR20, ZFHX3, CSMD3, MLLT10, HOXB3, IRX2, PRKRIP1, TALDO1, PREX2, LINGO1, CDC14B, CLEC7A, HMG20A, SMIM3, TLE3, MED11, NELL1, BUB3, HOXA4, RNF24, DLX4, CD99L2, SPRED1, JARID2, JUND,
MCC, SHC3, WEE1, H2BC17, CD82, CA4, FEZ1, PIPOX, CABLES1, SMARCAD1, CDX1, TRIP4, FGF2, SOX5, FRAT2, KLHL5, IL1RAPL1, GRAMD2B, LARGE1, NEUROG1, FGFR2, LGI1, OR5AR1, EN1, CDK14,
ASIC4, IFIH1, GABRG3, RORB, SULF1, HOXD11, ADRA2A, PRDM13, HBG1, FBXW11, DMRT1, ATAD2, PDCL, THBS2, KIFBP, ISL2, NCBP1, H3C8, GPS1, KCNN2, TFAP2C, GABRA5, TRPS1, NUDT5, CACNA2D1,
ANKHD1, OLFML2A, RDH10, ELAVL2, HSCB, DDX31, ADAMTS16, GSX1, C3orf38, CBY1, PUS10, OGA, GBX2, BHLHE22, WDR36, CBX8, SPAG9, OR2M2, LSG1, ZIC4, ARMCX5, KAT6A, FTLP3, DLX2, KLRA1P,
FGF20, FLI1, ANO8, TMEM79, IKZF3, H1-5, MEIS1, XCL1, WDR70, OTP, FOXA2, PARD3, HOXA7, TRA2A, GAP43, SEMA3A, FERD3L, ARX, PPP2R3A, LEFTY2, JPT1, NR2E1, RESF1, ADD3, MEIS2,
ADRA1A, TRIM24, KLF7, CAPZA2, DUSP6, DHRS3, PAK1, ANKRD1, PARG, IRX2-DT, ARID1B, ABTB2, IST1, VPS50, POU3F4, CDK17, LONRF3, GLDC, HTR2C, PCLAF, CCDC180, NR2F2, KLHL14, DLX5, TBX3,
NAALAD2, TTI2, VPS52, COL12A1, H2AC21, LRFN3, NR6A1, OLFML3, PLPP1, GABRR2, ICMT-DT, RBBP5, ZKSCAN5, TFAP2D, DSC3, CA2, RPS3A, APOBEC3G, SLC24A3, MTM1, ATP6V1D, NEBL, H4C6, FEZF2, KDM3A,
TBX5, SRSF4, STAT3, KRTAP19-6, ZEB2, NKX2-3, KCNH5, TEX14, ZIC5, DPYSL3, SLC30A1, PRDM14, TRIM5, MAP3K3, EIF1AY, CPB1, SMG5, PRLHR, SKIDA1, FOXB1, KANK1, MAD1L1, USP44, POU5F1, TRIM22,
SKIL, SRRM4, MED12, GJA1, NFIA, PIP5K1C, NANOG, EIF2S1, PDE10A, HMCN1, XAGE2, ICMT, LY96, SOX2, HMGB2, LBP, H4C12, STMN2, PRAC1, ALKBH1, FOXC1, RAB5A, H3C12, BAG5, OSR2,
CDH1, HOXB1, ARPC5, HBG2, RFX4, DHDDS, SLC4A1AP, GCNT2, FAM180A, KIAA1549L, YJU2
